Organism: Mus musculus
Source: miEAA, miRBase Pubmed precursor

microRNAs (4):
mmu-mir-194-2, mmu-mir-320, mmu-mir-200c, mmu-mir-194-1

microRNA set: 14573789
